Organism: Homo sapiens
Source: Enrichr library Virus-Host PPI P-HIPSTer 2020
Set type: human proteins that interact, or are predicted to interact, with a virus or viral protein
Resource: http://phipster.org/

Genes (24):
BAG3, MSN, VARS1, PSMD1, ITGA4, PIK3R1, YWHAQ, EP300, PXN, YWHAG, CALM1, BRCA1, CUL1, YWHAB, YWHAZ, YWHAE, GRB2, ESR1, STAT3, SFN, YWHAH, SRC, APP, EZR

Gene set: Dengue virus 4 anchored capsid protein C (gene: flavivirus polyprotein)
